# DNA 5-methylcytosine dioxygenase activity

Organism: Mus musculus
Source: Gene Ontology annotations
Aspect: molecular function
Evidence codes: EXP inferred from experiment; IBA biological aspect of ancestor; IDA direct assay; IEA electronic annotation; IMP mutant phenotype; ISO sequence orthology; ISS sequence or structural similarity

Catalysis of the reaction: 5-methylcytosine (5mC) in DNA + 2-oxoglutarate + O2 = 5-hydroxymethylcytosine (5hmC) in DNA + succinate + CO2. This reaction is the first step in the removal of cytosine methylated on position 5 in double-stranded DNA. This activity can iteratively oxidize 5hmC to 5-formylcytosine (5fC) and to 5-carboxylcytosine (5caC).

Genes annotated directly (3):
- Tet1 (tet methylcytosine dioxygenase 1): enables, IDA PMID:19372391; EXP PMID:20639862; IDA PMID:21778364; IEA; 3 more
- Tet2 (tet methylcytosine dioxygenase 2): enables, IDA PMID:19372391; IDA PMID:20639862; IMP PMID:21057493; IDA PMID:21778364; 4 more
- Tet3 (tet methylcytosine dioxygenase 3): enables, IDA PMID:19372391; IDA PMID:20639862; IMP PMID:21407207; IDA PMID:21778364; 8 more

Identifier: GO:0070579
Parent terms: is a 2-oxoglutarate-dependent dioxygenase activity; is a catalytic activity, acting on DNA
